Organism: Saccharomyces cerevisiae S288C
Source: Gene Ontology annotations
Aspect: biological process
Evidence codes: IBA biological aspect of ancestor

Genes annotated directly (1):
- GCN2 (serine/threonine-protein kinase GCN2): involved in, IBA

Further genes annotated to more specific terms (1):
- AAT2 (aspartate transaminase AAT2)

GO term: negative regulation of translational initiation in response to stress
Any process that stops, prevents or reduces the rate of translation initiation as a result of a stimulus indicating the organism is under stress.
Identifier: GO:0032057
Synonyms: down regulation of translation initiation in response to stress; down-regulation of translation initiation in response to stress; downregulation of translation initiation in response to stress
Parent terms: is a negative regulation of translational initiation; part of response to stress
Child terms with annotated genes: negative regulation of translation in response to oxidative stress (1)
